# sarcomere organization (GO:0045214)

Organism: Caenorhabditis elegans
Source: WormEnrichr library GO Biological Process GeneRIF Predicted zscore
Set type: genes predicted for the term from their co-expression with genes already linked to it

Genes (200):
zig-12, sorb-1, F22E12.1, cpna-1, C11E4.6, cdh-9, egal-1, F43B10.1, gbf-1, fhod-1, atf-2, set-30, F42H10.3, gyg-1, elp-1, unc-112, pat-2, nhr-3, dys-1, unc-53, mlc-1, mlp-1, egl-15, F35H10.10, kin-2,
T04B2.3, wdr-62, jph-1, tns-1, eat-17, ark-1, T14B1.1, F35A5.1, pat-12, mup-4, klp-3, lron-9, twk-18, gsa-1, tsp-14, bicd-1, unc-44, W05B5.1, hpo-28, hlb-1, B0353.1, F42C5.9, unc-96, unc-115, F14B8.5,
dnj-24, T19D12.1, ZC190.4, tmem-24, gfrl-1, ztf-27, F46C5.6, unc-95, tmc-2, let-805, nhl-1, inx-5, unc-43, mup-2, inx-1, anc-1, spv-1, mca-2, eps-8, noca-2, gei-1, tag-343, zfh-2, C32E12.4, F07C6.4,
C24A3.2, act-4, unc-70, F13D2.1, nhr-41, ifb-1, dapk-1, gon-1, dyc-1, tni-1, hsp-25, hum-4, dlk-1, catp-1, unc-83, pat-4, lron-12, unc-22, acy-3, T21B6.3, unc-52, hum-6, W05F2.4, hsp-12.1, cor-1,
eff-1, cpn-3, set-27, ncx-2, Y102A11A.2, gei-13, uig-1, myo-1, T13H5.1, F40A3.6, cest-16, soc-2, frm-3, T23F2.2, shn-1, fln-2, Y44A6D.3, mig-6, unc-54, ketn-1, F21C10.7, F44A2.5, lim-8, rga-5, K09A9.6,
ace-1, lgx-1, mlck-1, atgp-1, dnbp-1, kin-29, F54D1.6, egl-13, maph-1.1, gei-15, F10G8.8, mxt-1, exc-7, ikb-1, tnt-3, lev-11, unc-68, gldi-9, prmn-1, rrc-1, unc-97, dig-1, let-2, F44B9.2, mtcl-1,
T12D8.9, kola-1, blmp-1, D2092.4, vab-19, zyx-1, ttbk-7, ptc-3, tag-278, sem-4, itx-1, tag-273, ZC247.1, T28D6.4, set-18, ptp-1, ttn-1, sup-12, tln-1, Y69E1A.5, dim-1, chtb-1, deb-1, him-4, egl-44,
T23E7.2, Y45F10B.13, F49E2.5, ephx-1, sfxn-5, exc-5, cpna-2, myo-2, mlk-1, egl-19, ZC449.5, csnk-1, gid-2, ifo-1, acy-1, myo-3, ZC247.2, emb-9, Y43F8B.1, F07A11.4, par-1, lin-1, unc-82, alp-1, vab-10
